Organism: Danio rerio
Source: Alliance of Genome Resources disease annotations
Evidence codes: IEA electronic annotation

Associated genes (2):
- opn1lw1 (opsin 1 (cone pigments), long-wave-sensitive, 1): implicated via orthology, IEA based on OPN1LW (Hsa)
- opn1lw2 (opsin 1 (cone pigments), long-wave-sensitive, 2): implicated via orthology, IEA based on OPN1LW (Hsa)

Disease: red color blindness
Identifier: DOID:13910
Synonyms: CBP; partial colorblindness, protan series; protan defect; protanopia
Parent terms: is a color blindness
